Organism: Homo sapiens
Source: miEAA, miRWalk GO mature

microRNAs (50):
- hsa-miR-16-5p
- hsa-miR-30e-5p
- hsa-miR-3691-5p
- hsa-miR-20b-5p
- hsa-miR-454-3p
- hsa-miR-145-5p
- hsa-miR-1226-3p
- hsa-miR-215-5p
- hsa-mir-31
- hsa-miR-361-5p
- hsa-miR-378a-5p
- hsa-miR-142-3p
- hsa-miR-1-3p
- hsa-miR-7-5p
- hsa-miR-335-5p
- hsa-miR-92a-3p
- hsa-miR-146b-5p
- hsa-miR-744-5p
- hsa-miR-103a-3p
- hsa-miR-124-3p
- hsa-miR-375-3p
- hsa-miR-132-3p
- hsa-let-7b-5p
- hsa-miR-24-3p
- hsa-miR-125b-5p
- hsa-miR-26b-5p
- hsa-miR-21-5p
- hsa-miR-192-5p
- hsa-miR-148b-3p
- hsa-miR-150-5p
- hsa-miR-342-3p
- hsa-miR-31-5p
- hsa-miR-148a-3p
- hsa-miR-20a-5p
- hsa-miR-219a-5p
- hsa-miR-15b-5p
- hsa-miR-125a-5p
- hsa-miR-30c-5p
- hsa-miR-133a-3p
- hsa-miR-107
- hsa-miR-615-3p
- hsa-miR-663a
- hsa-miR-128-3p
- hsa-miR-17-5p
- hsa-miR-484
- hsa-miR-9-5p
- hsa-miR-10b-5p
- hsa-miR-149-5p
- hsa-miR-633
- hsa-miR-155-5p

microRNA set: GO0005796 golgi lumen
